Gene list: An ko mice
Species: Homo sapiens
Database: Enrichr library Enrichr Users Contributed Lists 2020
Set type: gene lists contributed by users
Resource: https://maayanlab.cloud/Enrichr

Genes (158):
ABRA, ACTC1, ACTN3, AGL, AMD1, AMPD1, ANP32A, ANP32CP, APOBEC2, AQP4, ARHGAP20, ASB11, ASB12, ASB14, ASB15, ASB2, ASB5, ASPH, ATM, BEX1, BEX2, BEX4, CACNB1, CACNG1, CAMK2A,
CAP2, CAPN3, CAV3, CCDC85A, CIB2, CKM, CNKSR1, CRYAB, CSRP3, CTXN3, DHRS7C, DMD, DUSP13B, EDA2R, ERMAP, ESRRG, FBXO32, FHDC1, FITM1, FSD2, GADL1, GDAP1, GPT2, HMBS, HOMER1,
HSPA1A, HSPA1L, HSPB1, HSPB3, HSPB6, HSPB8, IGLC7, ITGB1BP2, JPH1, JSRP1, KCNJ12, KCNJ18, KEL, KLHL30, KLHL40, KLHL41, LDB3, LMOD3, LPIN1, LRP2BP, LRRC2, LRRC39, LRRC49, MAGEB16, MAP4,
MAPT, METTL22, MID1, MLF1, MSS51, MUSTN1, MYADML2, MYBPC1, MYBPC2, MYBPH, MYF6, MYH4, MYL2, MYLK4, MYOM2, MYOZ1, MYOZ3, MYPN, NMRK2, NXPE2, NXPE4, OBSCN, OCIAD2, OLFM4, PDLIM3,
PDLIM5, PDLIM7, PGM2, PHKA1, PHKG1, PKIA, PLCD4, POPDC3, PPARGC1A, PPCDC, PPP1R27, PPP1R3C, PPP2R3A, PRKAA2, PRKAG3, PYGM, RBFOX1, RBM24, RCN2, RPL3L, RRAGD, RTN2, RYR1, SCN4B, SGCG,
SH3BGR, SLC2A4, SLC38A5, SLC47A1, SLC47A2, SMCO1, SMPX, SMTNL2, SMYD1, STAU2, STBD1, SYNC, SYNM, SYNPO2, SYNPO2L, SYPL2, TIMP4, TMEM182, TMEM25, TMEM38A, TMOD4, TPM1, TRDN, TRIM54, TRIM63,
TTLL7, TTN, TUBA8, TXLNB, UNC45B, USP13, USP2, ZIC1
